Compound: K11777
Species: Homo sapiens
Database: Probes & Drugs

Targets (4):
- CTSB (cathepsin B): inhibitor; biochemical pActivity 5.52
- CTSK (cathepsin K): inhibitor; biochemical pActivity 6.4
- CTSL (cathepsin L): inhibitor; biochemical pActivity 7.3
- CTSS (cathepsin S): inhibitor; biochemical pActivity 8.7
